Troponin t isoforms (TPNT)
Drosophila melanogaster, FlyBase gene groups

Identifier: FBgg0001549
Parent terms: subgroup of Troponin complex subunits (TPN-C)

Members (1):
- up (upheld)
